# dorsal raphe nucleus

Organism: Mus musculus
Source: Alliance of Genome Resources curated wild-type expression
Aspect: anatomical structure

Genes expressed here (41):
- Tnk2 (tyrosine kinase, non-receptor, 2): (TS27, RNA in situ) PMID:16750431; (TS28, RNA in situ) PMID:16750431
- Slc6a4 (solute carrier family 6 (neurotransmitter transporter, serotonin), member 4): (TS28, RNA in situ) PMID:17150206; (TS28, RNA in situ) PMID:19621438; 1 more
- Tph2 (tryptophan hydroxylase 2): (TS28, immunohistochemistry) PMID:32113967; (TS28, immunohistochemistry) PMID:19181488
- Trerf1 (transcriptional regulating factor 1): (TS28, RNA in situ) PMID:12556907
- Bmp7 (bone morphogenetic protein 7): (TS28, knock-in reporter) PMID:28238550
- Sim1 (single-minded family bHLH transcription factor 1): (TS27, immunohistochemistry) PMID:21541283
- Bsg (basigin): (TS28, RNA in situ) PMID:9572580
- Nos1 (nitric oxide synthase 1, neuronal): (TS27, immunohistochemistry) PMID:22262671
- Fev (FEV transcription factor, ETS family member): (TS27, RNA in situ) PMID:21541283
- Ndn (necdin, MAGE family member): (TS27, immunohistochemistry) PMID:24039599
- Gch1 (GTP cyclohydrolase 1): (TS28, RNA in situ) PMID:25642596
- Tub (TUB bipartite transcription factor): (TS28, RNA in situ) PMID:9700199
- Ostf1 (osteoclast stimulating factor 1): (TS28, knock-in reporter) PMID:28936620
- Oxtr (oxytocin receptor): (TS28, RNA in situ) PMID:28238550
- Dmrtb1 (DMRT-like family B with proline-rich C-terminal, 1): (TS28, RNA in situ) PMID:41630050
- Gchfr (GTP cyclohydrolase I feedback regulator): (TS28, RNA in situ) PMID:25642596
- Cbln1 (cerebellin 1 precursor protein): (TS28, RNA in situ) PMID:16930405
- Epha5 (Eph receptor A5): (TS28, knock-in reporter) PMID:19326470
- Rcan1 (regulator of calcineurin 1): (TS28, RNA in situ) PMID:11231093
- Htr1a (5-hydroxytryptamine (serotonin) receptor 1A): (TS28, RNA in situ) PMID:25642596
- Bmp4 (bone morphogenetic protein 4): (TS28, knock-in reporter) PMID:28238550; (TS28, RNA in situ) PMID:28238550
- Cacng2 (calcium channel, voltage-dependent, gamma subunit 2): (TS28, RNA in situ) PMID:28238550
- Slc22a3 (solute carrier family 22 (organic cation transporter), member 3): (TS28, RNA in situ) PMID:25642596
- Met (met proto-oncogene, receptor tyrosine kinase): (TS28, immunohistochemistry) PMID:23548689; (TS27, RNA in situ) PMID:23548689
- Ankfn1 (ankyrin-repeat and fibronectin type III domain containing 1): (TS28, knock-in reporter)
- Cdh13 (cadherin 13): (TS28, RT-PCR) PMID:32113967
- Scg5 (secretogranin V): (TS28, RNA in situ) PMID:7824189
- Map1b (microtubule-associated protein 1B): (TS28, RNA in situ) PMID:28238550
- Mirlet7d (microRNA let7d): (TS27, RNA in situ) PMID:31653921
- Rgs4 (regulator of G-protein signaling 4): (TS27, RNA in situ) PMID:21541283
- Syn2 (synapsin II): (TS28, RNA in situ) PMID:28238550
- Cul5 (cullin 5): (TS28, knock-in reporter) PMID:30269386; (TS27, knock-in reporter) PMID:30269386
- Adam11 (a disintegrin and metallopeptidase domain 11): (TS28, RNA in situ) PMID:12088751
- Dmrta2 (doublesex and mab-3 related transcription factor like family A2): (TS28, RNA in situ) PMID:41630050
- Tph1 (tryptophan hydroxylase 1): (TS28, immunohistochemistry) PMID:19181488
- Nr1d1 (nuclear receptor subfamily 1, group D, member 1): (TS28, RNA in situ) PMID:28238550
- Adora2b (adenosine A2b receptor): (TS28, knock-in reporter) PMID:28238550
- Cited1 (Cbp/p300-interacting transactivator with Glu/Asp-rich carboxy-terminal domain 1): (TS28, RNA in situ) PMID:17047318; (TS27, RNA in situ) PMID:17047318
- Npy2r (neuropeptide Y receptor Y2): (TS28, RNA in situ) PMID:9722158
- Clu (clusterin): (TS28, RNA in situ) PMID:18620027
- Stx12 (syntaxin 12): (TS28, immunohistochemistry) PMID:12172780

Identifier: EMAPA:35293
Parent terms: is a raphe nucleus; part of midbrain tegmentum
